Organism: Drosophila melanogaster
Source: FlyEnrichr library GO Biological Process GeneRIF
Set type: genes linked to the term through PubMed papers that mention both

Genes (13):
Ubr3 cos ninaE Pld Rab5 BEAF-32 PIP4K hpo wg yki DCAF12 192347 Fmr1

Gene set: retina homeostasis (GO:0001895)
